# Dnajc18

Organism: Mus musculus
Source: miEAA, miRTarBase mature

microRNAs (6):
mmu-miR-709 mmu-miR-668-3p mmu-miR-873a-5p mmu-miR-298-5p mmu-miR-1896 mmu-miR-1199-5p
